Organism: Homo sapiens
Source: Enrichr library Elsevier Pathway Collection
Set type: genes taking part in a curated pathway
Resource: http://www.transgene.ru/disease-pathways/

Genes (42):
- TNFSF11 (TNF superfamily member 11)
- MAPK8 (mitogen-activated protein kinase 8)
- IKBKB (inhibitor of nuclear factor kappa B kinase subunit beta)
- CBL (Cbl proto-oncogene)
- MAP3K14 (mitogen-activated protein kinase kinase kinase 14)
- MAP3K7 (mitogen-activated protein kinase kinase kinase 7)
- MAP3K1 (mitogen-activated protein kinase kinase kinase 1)
- CSF1 (colony stimulating factor 1)
- ELK1 (ETS transcription factor ELK1)
- NFATC1 (nuclear factor of activated T cells 1)
- CALCR (calcitonin receptor)
- TRAF5 (TNF receptor associated factor 5)
- TNF (tumor necrosis factor)
- GSN (gelsolin)
- AKT1 (AKT serine/threonine kinase 1)
- MITF (melanocyte inducing transcription factor)
- FOS (Fos proto-oncogene, AP-1 transcription factor subunit)
- TRAF6 (TNF receptor associated factor 6)
- CSF1R (colony stimulating factor 1 receptor)
- TAB1 (TGF-beta activated kinase 1 (MAP3K7) binding protein 1)
- TNFRSF11B (TNF receptor superfamily member 11b)
- SRC (SRC proto-oncogene, non-receptor tyrosine kinase)
- MAP2K2 (mitogen-activated protein kinase kinase 2)
- TNFRSF1A (TNF receptor superfamily member 1A)
- MAP2K6 (mitogen-activated protein kinase kinase 6)
- TRAF2 (TNF receptor associated factor 2)
- JUN (Jun proto-oncogene, AP-1 transcription factor subunit)
- RAF1 (Raf-1 proto-oncogene, serine/threonine kinase)
- MAPK14 (mitogen-activated protein kinase 14)
- CTSK (cathepsin K)
- PTK2B (protein tyrosine kinase 2 beta)
- MAPK3 (mitogen-activated protein kinase 3)
- MAPK1 (mitogen-activated protein kinase 1)
- MAP2K4 (mitogen-activated protein kinase kinase 4)
- MMP13 (matrix metallopeptidase 13)
- NFKBIA (NFKB inhibitor alpha)
- TNFRSF11A (TNF receptor superfamily member 11a)
- TAB2 (TGF-beta activated kinase 1 (MAP3K7) binding protein 2)
- MAP2K7 (mitogen-activated protein kinase kinase 7)
- TNFRSF1B (TNF receptor superfamily member 1B)
- TRADD (TNFRSF1A associated via death domain)
- MAP2K1 (mitogen-activated protein kinase kinase 1)

Set: Osteoclast Activation in Postmenopause
